Organism: Homo sapiens
Source: Enrichr library Cancer Cell Line Encyclopedia
Set type: genes highly expressed in a cancer cell line relative to other lines
Resource: https://portals.broadinstitute.org/ccle/home

Genes (367):
ARHGAP17, XAF1, LTA, CD22, GTSF1L, L1TD1, CD52, MED26, LOC284551, WDFY4, GPR132, CD48, ZP4, GPR65, CLIC2, PTGIR, CLECL1, SLAMF1, IL21R, SLC15A3, TSPAN33, CCL22, IL12RB1, EVI2B, BLNK,
CD37, IKZF2, BCAS3, HLA-DQB2, TMEM213, GNG8, NME8, MALRD1, COL24A1, CYS1, LOC283663, LOC100507330, LILRB1, POU2AF1, P2RY10, RNF180, TLR6, TMC6, LINC00158, CMTR1, TMEM140, GANC, IZUMO4, CCND2, ENTPD1,
LY9, STAT2, CTC1, RIN3, EVC, DOT1L, LY86, C5AR1, HLA-DOB, IL10RA, SASH3, FGD2, HCST, TNFRSF13C, PPP1R16B, PDCD1, C20orf204, CAMP, TRAF3IP3, SOCS1, PASK, LINC01148, PYHIN1, AQP9, OAS2,
LOC100131096, ANKRD44, EMX1, MNDA, GBP4, CCDC88B, XK, UBA7, CLC, CLEC2D, TFEB, HCK, SPIB, POPDC2, PKHD1L1, MYO1G, CD79A, CD69, BTNL9, GIMAP8, CD19, SEMA7A, IL4I1, ADGRE1, TNFRSF11A,
LOC100130100, LRRK2, LOC100129597, GCSAM, RHOG, MAP4K1, LRCH1, ILDR1, KLK1, ABCD2, LOC400958, CBLN3, TLR10, SLC6A4, TBX21, SIDT1, LOC285972, ARID5A, FCGR2B, CCDC32, FCRL4, ANO9, FMNL3, IFNG, CARINH,
PRL, LOC100507616, SYNPO2L, LAX1, COL9A2, FNBP1, ZDHHC18, CXCR3, IL18BP, EGR3, ZBTB32, ACKR1, OAS3, MMP20, LOC100506128, HLA-DPB1, MACROD2, IFI44L, TLK1, RUBCN, CCL1, RIMBP2, SFRP2, TNF, PAK1,
F13A1, FAM30A, GRHPR, TNFRSF13B, HAAO, TNFRSF17, CCR7, CSF1, KRTAP17-1, NCR2, CD274, PLEKHO2, TNFRSF8, MKNK2, HLA-DQA1, ADAM22, LOC100505746, TNFSF9, HCG26, CPNE5, TRAFD1, IVL, TNFSF14, NPR1, CHI3L2,
CD86, TNFRSF1B, RASGRP3, CCL18, MIR155HG, MAPK10, IL3RA, LOC100498859, PLEK, UPB1, SPIC, SNX11, CD74, PDCD1LG2, SNX20, CCL19, NFKBID, ESAM, IGSF22, AKAP13, PHYHIP, FCER2, CLIC6, CCR10, STAP1,
DENND1C, ARHGAP31, POU3F1, CXorf65, KLF8, MIR4500HG, TRAF1, OLAH, IL12B, MAST3, TYK2, ADAM8, RILPL2, VNN2, IPCEF1, DMD, TNFRSF14, GPR15, HGF, CYTH1, RNF148, MAB21L3, PARP9, LGALS13, UNC13C,
IGKC, LOC145820, SLAMF6, PIK3R5, GVINP1, CCR6, NIN, ALPK1, ZNF318, MIR29C, NOD2, CACNB4, ABCB4, TNFSF11, CCL4, PLA1A, ADPRH, UGT2A3, BTLA, HLA-DOA, IFNA2, KCND2, GABRA4, IKZF3, JCHAIN,
ABCA12, FCRL5, MCOLN2, BCL2A1, CMA1, CBLN2, ABI3, UBD, GMIP, BLK, LGALS14, PPP2R2C, RGS1, TPRG1, NAPSB, WDR91, H3C1, CD84, CYLD, CCDC141, ACOXL, CYBB, MOB3A, LOC100507009, HLA-DQB1,
NFKB2, ZC3H12D, CD300A, LOC100131733, IRF5, TLR7, CES5A, HVCN1, CFLAR, GBA3, MSL3, MMAA, PARP15, UGT2B17, TYMP, LAG3, FGR, GASK1A, LOC100506013, SEPTIN1, CD93, CACNB2, LOC100506776, IRF8, PNOC,
GPSM3, CD80, IRF7, MARCO, LINC03040, LCE1B, PRRT3, PTPN22, NFKBIE, SLCO5A1, IL2RB, EBI3, TRIM69, LOC619207, EPHB1, EGR2, C1RL-AS1, UNC119, LOC100506431, RASAL3, DENND6B, ERICH5, DNASE1L3, XIRP1, CLDN14,
FAM218A, LSP1, ITGB7, CCDC198, THEMIS2, DSC1, PGLYRP4, ARHGAP9, SERPINB9, FCMR, STAT1, PTK2B, MS4A1, CYTH4, AAA1, DUSP2, ATP8A1, SLAMF7, GBP5, MFN1, ISCU, STX11, AOC1, CD40, GPR55,
NOTCH4, NLRP1, ANO3, MAN2B1, KCNN3, FAM174B, SP140, AICDA, LOC387895, IQSEC1, ITGAX, DNAH17, HLA-DMB, APOL3, PVRIG, ALDH1L1, POU2F2

Gene list: EHEB HAEMATOPOIETIC AND LYMPHOID TISSUE
